Organism: Homo sapiens
Source: miEAA, miRPathDB GO Biological process mature

microRNAs (5):
- hsa-miR-100-5p
- hsa-miR-135a-5p
- hsa-miR-203a-3p
- hsa-miR-23b-3p
- hsa-miR-493-3p

microRNA set: protein destabilization
